PMC7958140-13073 2021 859 MOESM15 ESM.xlsx-Two fold-Phospho Up 2 Fold At 48Hpi Nucleic Acid Metabolism And RNA Processing
Homo sapiens, Enrichr library Rummagene signatures

Study: PMC7958140
Set type: gene sets mined from supplementary tables of open-access papers
Resource: https://rummagene.com/

Labelled up (53):
ATRX, BCL9L, CARHSP1, CLIP1, CTNND1, DDX47, DPYSL2, EIF3C, EIF3CL, EIF5B, GCFC2, GIGYF1, GRSF1, ITPRID2, IWS1, JUP, MCM3, MCM6, MKI67, MSH6, MTFR1L, NAP1L4, NEK9, NHERF1, NOLC1,
PDAP1, PELO, PGM1, PHACTR4, PPP1R16A, PRKDC, PTGES3, RAD50, RNPS1, RP9, S100A3, SAFB, SMC1A, SRSF2, SRSF4, SRSF5, SUB1, SYNPO, THRAP3, TOP2A, TSR3, UHRF1, VCP, WBP11, YBX1,
YTHDC1, ZBTB7A, ZMYM3
